Organism: Gallus gallus
Source: miRDB v6.0
Method: targets predicted by MirTarget, scored from 50 to 100; a score above 80 is most likely real

Predicted targets, score 80 to 90 (34):
- CACNB1 (calcium voltage-gated channel auxiliary subunit beta 1)
- CDC37 (cell division cycle 37)
- CNOT4 (CCR4-NOT transcription complex subunit 4)
- DIRAS1 (DIRAS family GTPase 1)
- DLX3 (distal-less homeobox 3)
- DYNC1I1 (dynein cytoplasmic 1 intermediate chain 1)
- EBF1 (EBF transcription factor 1)
- FBXO42 (F-box protein 42)
- GZMM (granzyme M)
- HDAC9 (histone deacetylase 9)
- HNRNPU (heterogeneous nuclear ribonucleoprotein U)
- LIMO1 (LIM domain only 1)
- LLGL1 (LLGL1, scribble cell polarity complex component)
- LMOD3 (leiomodin 3)
- LRCH1 (leucine rich repeats and calponin homology domain containing 1)
- MCRS1 (microspherule protein 1)
- MYO1D (myosin ID)
- NEURL1 (neuralized E3 ubiquitin protein ligase 1)
- OCLN (occludin)
- OPRM1 (opioid receptor mu 1)
- PADI3 (peptidyl arginine deiminase 3)
- PNPLA6 (patatin like phospholipase domain containing 6)
- PNRC2 (proline rich nuclear receptor coactivator 2)
- RSPO1 (R-spondin 1)
- SBF1 (SET binding factor 1)
- SERPINB12 (serpin family B member 12)
- SESN2 (sestrin 2)
- SLC36A1 (solute carrier family 36 member 1)
- SNED1 (sushi, nidogen and EGF like domains 1)
- SORT1 (sortilin 1)
- TMEM167A (transmembrane protein 167A)
- TP53I11 (tumor protein p53 inducible protein 11)
- TROVE2 (TROVE domain family member 2)
- UBL5 (ubiquitin like 5)

Predicted targets, score 90 to 100 (15):
PNKD, LOC420808, GSPT2, PRX, DGKG, KNG1, STXBP1, SSBP4, LOC107050964, SLC4A8, CNNM4, G6PC3, PHOSPHO1, PLEKHB2, MAPK10

Transcript models since retired from RefSeq, score 80 or more (35):
XM_015273410 XM_015277248 XM_015273947 XM_015293737 XM_015273950 XM_015274391 XM_015273948 XM_422773 XM_015273565 XM_015273318 XM_015273951 XM_015274588 XM_015273944 XM_015288648 XM_015299284 XM_015300384 XM_015276715 XM_015299525 XM_015273973 XM_015277663 XM_015278140 XM_015299527 XM_015275791 XM_015300383 XM_015282196
XM_015276256 XM_015274836 XM_004947756 XM_015273946 XM_015299526 XM_004947757 XM_015299530 XM_015275302 XM_015274250 XM_015298675

microRNA: gga-miR-30b-3p
